Organism: Homo sapiens
Source: Harmonizome dataset Pathway Commons Protein-Protein Interactions
Set type: interacting protein
Association: protein-protein associations from low-throughput or high-throughput protein-protein interaction data
Measurement: association by data aggregation

Genes (2):
HSF4, TP53

Gene set: DUSP26
dual specificity phosphatase 26 (putative). This gene encodes a member of the tyrosine phosphatase family of proteins and exhibits dual specificity by dephosphorylating tyrosine as well as serine and threonine residues. This gene has been described as both a tumor suppressor and an oncogene depending on the cellular context. This protein may regulate neuronal proliferation and has been implicated in the progression of glioblastoma through its ability to dephosphorylate the p53 tumor suppressor. Alternative splicing results in multiple transcript variants. [provided by RefSeq, Feb 2015] (NCBI Entrez Gene Database, 78986)
Link: http://www.ncbi.nlm.nih.gov/gene/78986
